Organism: Arabidopsis thaliana
Source: Gene Ontology annotations
Aspect: biological process
Evidence codes: IBA biological aspect of ancestor; IEA electronic annotation; IGI genetic interaction; IMP mutant phenotype

Genes annotated directly (12):
- ABCG19 (white-brown complex homolog 19): acts upstream of or within, IMP PMID:16116418
- AT1G09330 (golgi apparatus membrane protein-like protein ECHIDNA protein): acts upstream of or within, IMP PMID:32201898
- AT2G17990 (polyamine-modulated factor 1-binding protein): acts upstream of or within, IMP PMID:29378957 | involved in, IBA
- AT4G02030: involved in, IMP PMID:24757006; IBA
- HAP13 (Clathrin adaptor complexes medium subunit family protein): acts upstream of or within, IMP PMID:23733933
- MAG1 (Calcineurin-like metallo-phosphoesterase superfamily protein): acts upstream of or within, IMP PMID:23263768
- RHA1: involved in, IMP PMID:12724533; IEA
- SYP42 (syntaxin of plants 42): acts upstream of or within, IGI with SYP42 PMID:22307646
- SYP43 (syntaxin of plants 43): acts upstream of or within, IGI with SYP42 PMID:22307646
- TNO1 (TGN-related, localized SYP41 interacting protein): acts upstream of or within, IMP PMID:21521696 | involved in, IMP PMID:21521696
- VPS41: acts upstream of or within, IMP PMID:35417008 | involved in, IBA
- VSR1: acts upstream of or within, IMP PMID:15632053

Genes annotated directly: involved in, IEA (15):
VPS2.2, VPS46.1, SNF7.1, AT3G62080, VPS20.1, VPS46.2, ARA7, SNF7.2, VPS60.2, VPS24.1, VPS60.1, VPS20.2, VPS2.1, VPS2.3, VPS24.2

Genes annotated directly: involved in, IBA (5):
- AT1G16020
- AT3G28710 (ATPase, V0/A0 complex, subunit C/D)
- AT3G28430 (CLEC16A-like protein)
- AT3G28715 (ATPase, V0/A0 complex, subunit C/D)
- AT1G80910

Further genes annotated to more specific terms (67):
- ADL6 (dynamin-like protein 6)
- AMSH1 (associated molecule with the SH3 domain of STAM 1)
- AMSH2 (associated molecule with the SH3 domain of STAM 2)
- AMSH3 (associated molecule with the SH3 domain of STAM 3)
- AT1G06210 (ENTH/VHS/GAT family protein)
- AT1G10730 (Clathrin adaptor complexes medium subunit family protein)
- AT1G15130 (Endosomal targeting BRO1-like domain-containing protein)
- AT1G21380 (Target of Myb protein 1)
- AT1G24560 (paramyosin)
- AT1G76970 (Target of Myb protein 1)
- AT2G28390 (SAND family protein)
- AT2G32760 (UV radiation resistance-associated protein)
- AT2G36680 (Modifier of rudimentary (Mod(r)) protein)
- AT2G38410 (ENTH/VHS/GAT family protein)
- AT3G08790 (ENTH/VHS/GAT family protein)
- AT3G31960 (miscRNA)
- AT3G50860 (Clathrin adaptor complex small chain family protein)
- AT4G24550 (Clathrin adaptor complexes medium subunit family protein)
- AT4G32760 (ENTH/VHS/GAT family protein)
- AT4G35870 (early-responsive to dehydration stress protein (ERD4))
- AT5G01760 (ENTH/VHS/GAT family protein)
- AT5G04920 (EAP30/Vps36 family protein)
- AT5G11710 (ENTH/VHS family protein)
- AT5G16880 (Target of Myb protein 1)
- AT5G18525 (protein serine/threonine kinase)
- AT5G46630 (Clathrin adaptor complexes medium subunit family protein)
- AT5G63640 (ENTH/VHS/GAT family protein)
- ATG6 (AUTOPHAGY 6)
- ATI1 (mesoderm induction early response protein)
- ATI2 (mesoderm induction early response protein)
- BLOS1 (GCN5L1 family protein)
- CHX17 (cation/H+ exchanger 17)
- CHX20 (cation/H+ exchanger 20)
- delta-ADR (delta-adaptin)
- EXT-like (hydroxyproline-rich glycoprotein family protein)
- GRV2 (DNAJ heat shock N-terminal domain-containing protein)
- KEG (protein kinases;ubiquitin-protein ligase)
- MAG2 (RINT-1 / TIP-1 family)
- NBR1 (ubiquitin-associated (UBA)/TS-N domain-containing protein / octicosapeptide/Phox/Bemp1 (PB1) domain-containing protein)
- PAT2 (protein affected trafficking 2)
- RAB7B (RAB GTPase homolog G3F)
- SETH5 (transducin family protein / WD-40 repeat family protein)
- SGR4
- SNX1 (sorting nexin 1)
- SNX2a (sorting nexin 2A)
- SNX2b (sorting nexin 2B)
- SRC2 (soybean gene regulated by cold-2)
- SYP21 (syntaxin of plants 21)
- SYP41 (syntaxin of plants 41)
- TFL1 (PEBP (phosphatidylethanolamine-binding protein) family protein)
- VAM3 (Syntaxin/t-SNARE family protein)
- VAMP727 (vesicle-associated membrane protein 727)
- VPS15 (protein kinase family protein / WD-40 repeat family protein)
- VPS22 (EAP30/Vps36 family protein)
- VPS25 (E2F/DP family winged-helix DNA-binding domain-containing protein)
- VPS28-1
- VPS28-2
- VPS37-1 (Modifier of rudimentary (Mod(r)) protein)
- VPS9A
- VSR2
- VSR3
- VSR4
- VSR5
- VSR6
- VSR7
- VTI1B
- ZIP4

GO term: vacuolar transport
The directed movement of substances into, out of or within a vacuole.
Identifier: GO:0007034
Parent terms: is a intracellular transport
Child terms with annotated genes: protein targeting to vacuole (35); Golgi to vacuole transport (16); lysosomal transport (2); late endosome to vacuole transport (47); plastid to vacuole vesicle-mediated transport (1)
